# anodontia

Organism: Mus musculus
Source: Alliance of Genome Resources disease annotations
Evidence codes: IEA electronic annotation

A tooth disease that is characterized by complete absence of permanent teeth.

Associated genes (6):
- Dkk1 (dickkopf WNT signaling pathway inhibitor 1): implicated via orthology, IEA based on DKK1 (Hsa)
- Gli3 (GLI-Kruppel family member GLI3): implicated via orthology, IEA based on GLI3 (Hsa)
- Mmp13 (matrix metallopeptidase 13): implicated via orthology, IEA based on MMP13 (Hsa)
- Mmp9 (matrix metallopeptidase 9): implicated via orthology, IEA based on MMP9 (Hsa)
- Msx1 (msh homeobox 1): implicated via orthology, IEA based on MSX1 (Hsa)
- Polr3gl (polymerase (RNA) III (DNA directed) polypeptide G like): implicated via orthology, IEA based on POLR3GL (Hsa)

Further genes annotated to more specific terms (15):
Shh Traf6 Polr3a Kdf1 Wnt10a Edaradd Lef1 Antxr1 Hmgn2 Eda Edar Pitx2 Ikbkg Cst6 Nfkbia

Identifier: DOID:13714
Synonyms: complete absence of teeth; developmental absence of tooth; selective tooth agenesis with or without orofacial cleft; total anodontia of permanent and deciduous teeth
Parent terms: is a tooth agenesis
Child terms with annotated genes: hypomyelinating leukodystrophy 7 (1); Axenfeld-Rieger syndrome type 1 (2); solitary median maxillary central incisor (1); Schopf-Schulz-Passarge syndrome (1); GAPO syndrome (1); hypohidrotic ectodermal dysplasia (9); tooth and nail syndrome (1)
